GOCC_NUCLEAR_RIBONUCLEOPROTEIN_GRANULE
Mus musculus, MSigDB 2026.2.Mm, GO cellular component

nuclear ribonucleoprotein granule

Exact source: GO:0140168

Members (562):
Aagab, Abhd17a, Abitram, Acin1, Adamts4, Adar, Adgrd1, Afdn, Aff2, Aipl1, Ak6, Akap17a, Akap17b, Akap8l, Alkbh5, Alyref, Alyref2, Alyreffm1, Alyreffm3, Angel2, Ap5z1, Apbb1, Apex1, Api5, Ar,
Arglu1, Arhgap18, Arih1, Arl6ip4, Ascc1, Ascc2, Ascc3, Atf4, Atoh8, Atp6v0a1, Atpaf2, Atxn2l, Banp, Bard1, Basp1, Baz2a, Bcas2, Bcl11a, Bcl6, Bclaf1, Bclaf3, Bmp2k, Bnip3l, Brd1, Brd2,
Cacnb4, Cactin, Carmil1, Casc3, Cbll1, Cbx2, Cbx4, Cby1, Ccdc85c, Ccnl1, Ccnl2, Cd274, Cd2bp2, Cdc25c, Cdc34, Cdc34b, Cdc40, Cdc5l, Cdc5lrt8, Cdc5lrt9, Cdk11b, Cdk12, Cdk13, Cdk2, Cdyl,
Chd5, Chrna3, Chtop, Cir1, Ckap4, Clk2, Cnot7, Coil, Cop1, Cops4, Cpsf6, Cramp1, Crnkl1, Cry2, Csnk1a1, Ctr9, Cwc15, Cwc22, Cwc22rt3, Cwc25, Cxxc1, Cygb, Dach1, Dazap2, Ddx17,
Ddx39a, Ddx39b, Ddx42, Ddx46, Ddx5, Dennd1b, Dgkb, Dgkq, Dgkz, Dhx15, Dhx36, Dhx9, Dkc1, Dnajc11, Dusp11, Dync2li1, Dyrk1a, Dyrk3, Dzip1, E2f7, Eaf1, Eaf2, Eapp, Eftud2, Ehmt2,
Eif4a1, Eif4a3, Eif4a3l1, Eif4a3l2, Eif4e, Eif4enif1, Ell, Ell3, Eloa, Ep400, Epas1, Epor, Erbin, Esx1, Etaa1, Ewsr1, Exo5, Exosc7, Fam107a, Fam118b, Fam193b, Fam76a, Fam76b, Fancg, Fastk,
Fbl, Fbll1, Fbxl4, Fev, Fibp, Fmr1, Foxo4, Frg1, Fto, Fyttd1, Gadd45a, Gar1, Garin3, Gatad2a, Gatad2b, Gcat, Gcnt1, Gemin4, Gli2, Gli3, Glis2, Gm22387, Gm22433, Gm22442, Gm22728,
Gm22767, Gm22944, Gm23105, Gm23119, Gm23386, Gm23442, Gm23505, Gm23557, Gm23751, Gm24143, Gm24289, Gm24644, Gm24718, Gm25058, Gm25388, Gm25443, Gm25492, Gm25624, Gm25913, Gm25967, Gm26183, Gm26347, Gm26489, Gpatch2, Grcc10,
Grk5, Gsc, Gtf2h2, Gtf2h4, H1f4, H2ax, Habp4, Hbp1, Hdac4, Hdac5, Hexim2, Hif1a, Hif3a, Hikeshi, Hinfp, Hipk1, Hmbox1, Hnrnpa2b1, Hnrnpm, Hnrnpu, Hoxa6, Hp1bp3, Hsbp1, Hsf1, Hsf4,
Hspa1a, Hspa1b, Hspb3, Hspb6, Hspb7, Ice1, Ice2, Ifi204, Ifi211, Ik, Il15, Il16, Ilrun, Inppl1, Iqch, Isg20, Isy1, Itpkc, Jade1, Kat6a, Kazn, Kif22, Klf15, Kmt2e, Lhpp,
Limk1, Litaf, Lmna, Lpxn, Lsg1, Lsm10, Luc7l2, Luc7l3, Magoh, Maml1, Maml2, Maml3, Mapk14, Mapk9, Marcks, Mbd1, Mbd4, Mecom, Mef2c, Meox2, Mettl3, Mir1843a, Mir1843b, Mir3069, Mns1,
Mocs2, Morf4l1, Mrtfb, Msl1, Msx2, Mtrex, Myocd, Nampt, Ncapg2, Ncbp3, Ndc80, Ndufb1, Nek6, Nfatc4, Nfkbiz, Nhp2, Nme8, Noc3l, Nolc1, Nono, Nop10, Nop58, Npat, Npm1, Nr0b1,
Nr1h4, Nr2f6, Nr3c1, Nr4a1, Nr4a2, Nrde2, Nrip1, Nsl1, Nsrp1, Nudt21, Nuggc, Nup43, Nxf1, Nxt1, Ogg1, Oip5, Pabpn1, Pacsin2, Pak2, Palb2, Parn, Pasd1, Patl1, Pcbp1, Pdx1,
Phax, Phf5a, Phf7, Pias1, Pias2, Pias3, Pin1, Pin1rt1, Pip5k1a, Pkp1, Pla2g6, Plag1, Plcb1, Plrg1, Pnisr, Pnn, Poldip3, Poli, Polr2d, Pomp, Pou4f2, Ppie, Ppig, Ppih, Ppp1cc,
Ppp1r16b, Ppp1r8, Ppp4r3a, Ppp4r3b, Pqbp1, Prcc, Prkaa1, Prkaa2, Prkaca, Prkn, Prpf18, Prpf19, Prpf3, Prpf31, Prpf4, Prpf40a, Prpf40b, Prpf4b, Prpf6, Prpf8, Prx, Pskh1, Psme4, Pspc1, Ptprh,
Rab11fip5, Rad18, Rad54l2, Radx, Rbbp6, Rbfox1, Rbm10, Rbm11, Rbm14, Rbm15, Rbm15b, Rbm25, Rbm27, Rbm39, Rbm4, Rbm4b, Rbm8a, Rbm8a2, Rchy1, Rdm1, Rexo4, Rfxap, Ring1, Rmi2, Rnf113a1,
Rnf113a2, Rnf34, Rnps1, Rp9, Rpgrip1l, Rreb1, Rsbn1l, Rsrc1, Rtel1, Rufy1, Ruvbl1, S100a11, S100pbp, Sap130, Sap18, Sap30bp, Sarnp, Sart1, Sart3, Scaper, Scarna13, Scarna17, Scarna3a, Scarna3b, Scarna8,
Scnm1, Sdcbp2, Sde2, Sel1l2, Serpinb13, Setd1a, Setd1b, Sf3a1, Sf3a2, Sf3a3, Sf3b1, Sf3b2, Sfmbt2, Sfpq, Sgk1, Sgo1, Sirt7, Slc28a1, Slc34a1, Slu7, Smc4, Smc5, Smc6, Smg7, Smn1,
Smndc1, Smu1, Smurf2, Snrnp40, Snrnp70, Snrpa1, Snrpb2, Snrpc, Snrpn, Snurf, Snw1, Son, Spop, Spopfm2, Spopfm3, Sprtn, Srek1, Srp54a, Srp54c, Srpk1, Srpk2, Srrm1, Srrm2, Srsf1, Srsf10,
Srsf11, Srsf2, Srsf3, Srsf4, Srsf5, Srsf6, Srsf7, Srsf9, Sry, Stk19, Sumo1, Surf2, Syf2, Sympk, Taf5l, Tap2, Tardbp, Tbxa2r, Tcf12, Tcf15, Tcim, Tcp11l2, Tdpoz1, Tdpoz2, Tdpoz3,
Tdpoz4, Tdpoz5, Tdpoz8, Tenm1, Tert, Tfip11, Tgs1, Thap7, Thoc1, Thoc2, Thoc3, Thoc6, Thoc7, Thrap3, Tia1, Timm50, Tkt, Tmem179b, Tmem237, Toe1, Topors, Treml1, Trim69, Trip12, Tut1,
U2af1, U2af1l4, U2af2, Ubash3a, Unc45a, Ush1g, Usp36, Uspl1, Virma, Vps72, Vrk1, Wac, Wbp11, Wbp4, Wrap53, Wrn, Wt1, Wtap, Xpo1, Ylpm1, Ythdc1, Zbtb16, Zbtb18, Zc3h11a, Zc3h13,
Zc3h14, Zc3h18, Zc3h8, Zcchc12, Zfp106, Zfp217, Zfp446, Zfp473, Zfp638, Zfp821, Zfp830, Zpr1
